# phospholipid:diacylglycerol acyltransferase activity

Organism: Candida albicans SC5314
Source: Gene Ontology annotations
Aspect: molecular function
Evidence codes: IBA biological aspect of ancestor

Catalysis of the reaction: a glycerophospholipid + a 1,2-diacyl-sn-glycerol = a monoacylglycerophospholipid + a triacyl-sn-glycerol.

Genes annotated directly (1):
- LRO1 (phospholipid:diacylglycerol acyltransferase): enables, IBA

Identifier: GO:0046027
Parent terms: is a acyltransferase activity, transferring groups other than amino-acyl groups
